# combined pituitary hormone deficiency 6

Organism: Rattus norvegicus
Source: Rat Genome Database disease ontology annotations
Evidence codes: ISO sequence orthology

A combined pituitary hormone deficiency that has material basis in heterozygous mutation in the OTX2 gene on chromosome 14q21.

Genes annotated directly (1):
- Otx2 (orthodenticle homeobox 2): ISO from OMIM; ISO from ClinVar PMID:18728160

Identifier: DOID:0061022
Synonyms: COMBINED PITUITARY HORMONE DEFICIENCY, DOMINANT; CPHD6
Parent terms: is a autosomal dominant disease; is a combined pituitary hormone deficiency
